# Sodium

Organism: Homo sapiens
Source: Harmonizome dataset HMDB Metabolites of Enzymes
Set type: metabolite
Association: protein-metabolite associations by manual literature curation
Measurement: association by literature curation

Genes (196):
ATP1B3, PTP4A1, SLC17A4, SLC1A7, SLC28A1, CA4, SLC9A2, SCN11A, SLC5A6, HCN2, SLC43A1, SFRP4, PTBP3, SLC38A5, SLC17A7, SLC6A7, KCNT2, ATP1B2, SCN5A, SLC10A6, SLC4A8, SLC13A5, SLC4A10, SLC24A2, SLC10A4,
SLC7A9, ATP1B1, SLC6A4, SLC5A8, HCN1, SLC24A1, SLC10A5, SLC26A4, SLC38A4, SCN3B, SLC3A2, AVPI1, SLC7A13, SLC38A1, SLC6A6, SLC38A10, ASIC1, HACD3, SLC22A4, SLC5A11, SLC5A3, TESC, SCN9A, PHEX, SLC9A1,
SLC6A15, SCN4A, SLC38A2, SLC17A1, ATP1A1, HSD11B2, SLC10A2, PTP4A3, HCN3, ASIC4, SLC24A5, SLC38A11, SLC22A5, FXYD2, SLC1A3, SLC6A1, SLC6A20, SLC5A7, KCNT1, ASIC5, ATP1A4, SLC3A1, SLC13A3, ATP1B4, SLC20A1,
SLC5A5, SLC7A8, SLC10A3, SLC6A18, NALCN, ASIC3, SLC4A7, SLC12A1, NFASC, SLC26A11, REN, SLC1A4, SLC7A3, SLC60A2, SLC20A2, ATP1A2, SLC1A1, SLC9A5, SLC8B1, SLC7A11, SNTB2, SLC12A3, SLC28A2, SLC16A10, SLC24A4,
SLC6A3, SLC23A2, SLC43A2, SLC6A19, SLC5A1, SCN2A, SLC4A4, SLC5A10, SLC5A12, SLC5A4, SLC6A16, SCN10A, SLC10A7, SLC6A2, SCN1A, SLC9A3, SLC6A9, TRPM2, SLC13A2, SCNN1D, SLC6A12, ATP1A3, CCNDBP1, DEFB104A, SCN2B,
SCNN1G, SCN8A, SLC17A8, SLC6A11, SLC6A5, OSCP1, LIPH, METAP1, SLC7A6, SLC6A13, NR3C2, SLC6A8, SLC1A5, SLC9A4, SLC1A2, LIPI, ASIC2, SLC8A3, SLC13A4, SGK1, SLC38A3, SLC9A8, SLC28A3, TRPM8, SLC17A6,
SLC7A7, XK, SNTB1, SLC22A7, SLC22A16, SLC7A10, TNR, SLC13A1, SNTA1, SLC4A5, SLC1A6, GBA3, PTGER3, SLC22A6, SLC29A4, SCN4B, SLC8A1, WNK1, SCN7A, SLC17A2, SLC9C1, SLC38A6, SLC5A2, PTP4A2, SLC8A2,
HCN4, SLC23A1, SLC38A8, SLC17A5, SORBS2, SLC26A7, SCNN1B, SLC17A3, SLC7A5, SLC24A3, UBE2E3, SCN1B, SLC12A2, SLC6A14, SLC29A1, SLC10A1, SCN3A, SLC6A17, SCNN1A, NR5A1, SLC5A9

Link: http://www.hmdb.ca/metabolites/HMDB00588
